# 9-Octadecenamide CTD 00001386

Organism: Homo sapiens
Source: Enrichr library DSigDB
Set type: genes related to a drug: targets, kinase assay hits, perturbation signatures and literature links
Resource: http://tanlab.ucdenver.edu/DSigDB/DSigDBv1.0/

Genes (11):
- GJB2 (gap junction protein beta 2)
- GNAI1 (G protein subunit alpha i1)
- CASP9 (caspase 9)
- CHAT (choline O-acetyltransferase)
- GJB1 (gap junction protein beta 1)
- COL1A1 (collagen type I alpha 1 chain)
- RGS12 (regulator of G protein signaling 12)
- HTR7 (5-hydroxytryptamine receptor 7)
- CASP3 (caspase 3)
- TP53 (tumor protein p53)
- CYP1A2 (cytochrome P450 family 1 subfamily A member 2)
